Organism: Bos taurus
Source: Gene Ontology annotations
Aspect: biological process
Evidence codes: IEA electronic annotation

Genes annotated directly (1):
- DEPTOR (DEP domain containing MTOR interacting protein): involved in, IEA

Further genes annotated to more specific terms (57):
- PML (PML nuclear body scaffold)
- A0AAF6ZDH4
- FAIM2 (Fas apoptotic inhibitory molecule 2)
- HMOX1 (heme oxygenase 1)
- MAPK7 (mitogen-activated protein kinase 7)
- PARK7 (Parkinsonism associated deglycase)
- CSF2 (colony stimulating factor 2)
- FADD (Fas associated via death domain)
- NOS3 (nitric oxide synthase 3)
- KLF4 (KLF transcription factor 4)
- LTA (lymphotoxin alpha)
- SIAH2 (siah E3 ubiquitin protein ligase 2)
- TNFSF10 (TNF superfamily member 10)
- BCL2L14 (BCL2 like 14)
- CD40LG (CD40 ligand)
- WWOX (WW domain containing oxidoreductase)
- TMC8 (transmembrane channel like 8)
- LTB (lymphotoxin beta)
- SCG2 (secretogranin II)
- SH3RF1 (SH3 domain containing ring finger 1)
- PYCARD (PYD and CARD domain containing)
- SRC (SRC proto-oncogene, non-receptor tyrosine kinase)
- INHBA (inhibin subunit beta A)
- PMAIP1 (phorbol-12-myristate-13-acetate-induced protein 1)
- FAIM (Fas apoptotic inhibitory molecule)
- TNFSF14 (TNF superfamily member 14)
- GATA1 (GATA binding protein 1)
- TNF (tumor necrosis factor)
- BRCA1 (BRCA1 DNA repair associated)
- UNC5B (unc-5 netrin receptor B)
- TLR6 (toll like receptor 6)
- BIRC6 (baculoviral IAP repeat containing 6)
- PSME3 (proteasome activator subunit 3)
- HTT (huntingtin)
- GRINA (glutamate ionotropic receptor NMDA type subunit associated protein 1)
- TERT (telomerase reverse transcriptase)
- GPX1 (glutathione peroxidase 1)
- BID (BH3 interacting domain death agonist)
- IL1B (interleukin 1 beta)
- RELA (RELA proto-oncogene, NF-kB subunit)
- TNFSF15 (TNF superfamily member 15)
- PAK2 (p21 (RAC1) activated kinase 2)
- NOL3 (nucleolar protein 3)
- TNFSF11 (TNF superfamily member 11)
- TNFAIP3 (TNF alpha induced protein 3)
- RNF34 (ring finger protein 34)
- PPP2R1B (protein phosphatase 2 scaffold subunit Abeta)
- FGG (fibrinogen gamma chain)
- GSK3B (glycogen synthase kinase 3 beta)
- BMP4 (bone morphogenetic protein 4)
- RIPK1 (receptor interacting serine/threonine kinase 1)
- IGF1 (insulin like growth factor 1)
- CFLAR (CASP8 and FADD like apoptosis regulator)
- TRAF2 (TNF receptor associated factor 2)
- THBS1 (thrombospondin 1)
- TNFRSF12A (TNF receptor superfamily member 12A)
- IFI6 (interferon alpha inducible protein 6)

GO term: regulation of extrinsic apoptotic signaling pathway
Any process that modulates the frequency, rate or extent of extrinsic apoptotic signaling pathway.
Identifier: GO:2001236
Synonyms: regulation of extrinsic apoptotic signalling pathway
Parent terms: is a regulation of apoptotic signaling pathway
Regulates: regulates extrinsic apoptotic signaling pathway
Child terms with annotated genes: regulation of extrinsic apoptotic signaling pathway via death domain receptors (16); negative regulation of extrinsic apoptotic signaling pathway (33); positive regulation of extrinsic apoptotic signaling pathway (24); regulation of extrinsic apoptotic signaling pathway in absence of ligand (11)
